# DCAF5

Organism: Homo sapiens
Source: miEAA, miRTarBase mature

microRNAs (18):
hsa-miR-4781-3p, hsa-miR-124-3p, hsa-miR-409-3p, hsa-miR-4507, hsa-miR-653-5p, hsa-miR-3679-3p, hsa-miR-6756-3p, hsa-miR-1261, hsa-miR-3940-5p, hsa-miR-6826-3p, hsa-miR-335-5p, hsa-miR-7515, hsa-miR-3127-3p, hsa-miR-3154, hsa-miR-5191, hsa-miR-6839-3p, hsa-miR-4446-5p, hsa-miR-218-5p
